Organism: Homo sapiens
Source: Enrichr library DepMap WG CRISPR Screens Broad CellLines 2019
Set type: genes whose CRISPR knockout reduces the fitness of a cancer cell line
Resource: https://depmap.org/

Genes (354):
AAAS, ACAD9, ACOT12, ACSL3, ACTR3, ACTR5, AIP, ALDH18A1, ANKRD11, APC, ARFGEF1, ARHGAP9, ARID1A, ASF1B, ATG2A, ATP5F1A, ATP5MG, ATP5MGL, ATP5PB, ATP5PF, ATP5PO, ATP6V0D1, ATXN7L3, BCCIP, BIRC6,
BPTF, BRD2, BRIP1, BTF3, C10orf95, C16orf86, C3orf38, CAB39, CAMLG, CARS2, CBLN1, CCDC137, CCDC43, CD5, CDH5, CDHR1, CENPP, CENPU, CEP135, CEP152, CEP295, CEP68, CHKA, CHLSN, CNEP1R1,
CNPY2, COA5, COA6, COIL, COQ5, COQ6, COQ7, COX10, COX11, COX16, COX18, COX19, COX20, COX4I1, COX6B1, CPAP, CREBZF, CS, CSDE1, CSK, CST6, CTBP2, CTC1, CTDNEP1, CTU1,
CYFIP1, CYP4F11, DARS2, DCAF4, DDIT3, DDN, DDX19B, DDX28, DDX39B, DHX38, DIDO1, DLG5, DMAC1, DNAJB12, DNM1, DNMT1, DPF2, DPPA2, DPPA5, ELMO2, ELOF1, ELP4, EPC1, EXOC2, EXT1,
EXT2, FIS1, FOXL2, FOXM1, FOXRED1, GATB, GATC, GFM2, GIGYF2, GLI1, GNAQ, GOLGA6L6, GOLGA8R, GPR45, GTF2H2, GTF3C3, GTPBP10, GTPBP8, HBS1L, HCRTR1, HSPA8, IBA57, IER3, ILK, INTS12,
IPO5, IRS2, ISCA1, ITGAV, ITGB5, JTB, JUN, KCNA10, KCTD10, KDSR, KIAA1143, KMT2D, KPNA2, KPNA6, KRT6A, LARP1, LCMT1, LCN10, LEMD2, LIMS1, LIN52, LIN54, LINC02875, LSM10, LTB4R2,
LTBP3, MAP2K7, MDC1, MED31, MINDY2, MMP17, MRM2, MRM3, MRPL1, MRPL22, MRPL23, MRPL24, MRPL30, MRPL37, MRPL44, MRPL46, MRPL47, MRPL48, MRPL51, MRPS15, MRPS17, MRPS18C, MRPS2, MRPS28, MRPS30,
MSRB1, MT1G, MT2A, MTA2, MTCH2, MTERF3, MTERF4, MTG1, MTO1, MTRF1L, MTRNR2L3, NBPF15, NDUFA10, NDUFA3, NDUFA5, NDUFA9, NDUFAF1, NDUFAF4, NDUFAF7, NDUFB2, NDUFB3, NDUFB5, NDUFB7, NDUFB9, NDUFC1,
NDUFC2, NDUFS1, NDUFS3, NDUFS7, NDUFS8, NDUFV1, NDUFV2, NEMF, NGDN, NOA1, NPM3, NSMCE4A, NSUN4, NUBPL, NUFIP1, NUP188, NUP58, NUTM2A, ODR4, OGFOD1, OPA1, OPN4, OR10C1, OR4N2, OS9,
OSBP, OST4, OXA1L, OXSM, PALB2, PARD6B, PARN, PARVA, PCNT, PDCL, PDE12, PDSS2, PET100, PFDN4, PGPEP1, PITRM1, PLEKHM1, PLEKHN1, POC1A, POLG, POLR1G, POM121C, POMP, PPME1, PRKAR1A,
PRKAR2A, PRPF39, PSAT1, PTCD1, PYURF, RAB18, RANBP1, RBFA, RBM18, RBM33, RBM34, RBM4, RBM5, RCOR2, RFC1, RFFL, RHOA, RNF41, RPL13A, RPL26L1, RPP25L, RPUSD3, RPUSD4, RTN4IP1, SAP130,
SCAF4, SCO2, SDHAF1, SEPHS1, SERF2, SERINC4, SH3PXD2A, SHOC2, SLC25A19, SLC31A1, SLC35B2, SLC35G6, SLC4A5, SMARCA5, SMARCC1, SMUG1, SNRPA, SOCS3, SPTSSA, SSB, STN1, STXBP1, SYNPO2L, SYT15, TAF1A,
TBP, TEAD1, TEFM, TFAP2C, TFB1M, TIMMDC1, TM7SF2, TM9SF2, TMEM242, TMEM82, TNS2, TOMM70, TPBGL, TPM4, TRIM49C, TRIR, TRIT1, TRMT10C, TRMT61A, TRUB2, TSC22D2, TSPAN31, TUBD1, TUSC2, UBE2C,
UBIAD1, UFSP2, UPF3A, UQCC2, UQCR10, USH1G, USP35, VCL, VPS4A, VPS72, WARS2, WASHC2C, WBP1L, WDR54, WHAMM, WWTR1, XRCC1, XYLT2, YAP1, YME1L1, YTHDF2, ZBTB39, ZBTB7A, ZC3H11A, ZC3H13,
ZNF24, ZNF367, ZNF511, ZNF593

Set: GB-1
